Set: positive regulation of cell development (GO:0010720)
Species: Danio rerio
Database: FishEnrichr library GO Biological Process 2018
Set type: genes annotated to a Gene Ontology biological process

Genes (19):
alcama, atoh7, fgf19, fgf3, gata3, hdac1, lef1, lgals2a, myf5, myf6, myod1, myog, neurod4, neurod6a, nlk1, olig2, rbm24a, si:ch211-269m15, zar1
